Organism: Mus musculus
Source: MSigDB 2026.2.Mm, Mammalian Phenotype Ontology

Members (6):
Fshr Gkap1 Hexb Pax8 Slc22a5 Slc4a2

Gene list: MP_ABNORMAL_CORPUS_EPIDIDYMIS_MORPHOLOGY
any structural anomaly of the body of the epididymis
Exact source: MP:0002661
